# Prostatic Hypertrophy

Organism: Homo sapiens
Source: Harmonizome dataset DisGeNET Gene-Disease Associations
Set type: disease
Association: gene-disease associations curated from genetic association studies
Measurement: genetic association by data aggregation from genome-wide association and other genetic association studies

Genes (37):
- GNRH1 (gonadotropin releasing hormone 1)
- CLU (clusterin)
- IL3 (interleukin 3)
- IL5 (interleukin 5)
- CXCL16 (C-X-C motif chemokine ligand 16)
- AGER (advanced glycosylation end-product specific receptor)
- EGR1 (early growth response 1)
- AKT1 (AKT serine/threonine kinase 1)
- BRCA1 (BRCA1 DNA repair associated)
- LGALS8 (galectin 8)
- TP53 (tumor protein p53)
- CXCR6 (C-X-C motif chemokine receptor 6)
- FGF7 (fibroblast growth factor 7)
- ADRA1A (adrenoceptor alpha 1A)
- GHRH (growth hormone releasing hormone)
- CD59 (CD59 molecule (CD59 blood group))
- ERBB2 (erb-b2 receptor tyrosine kinase 2)
- AR (androgen receptor)
- ESR1 (estrogen receptor 1)
- KDR (kinase insert domain receptor)
- CDK4 (cyclin dependent kinase 4)
- GSTP1 (glutathione S-transferase pi 1)
- FGD1 (FYVE, RhoGEF and PH domain containing 1)
- IGF1 (insulin like growth factor 1)
- SRD5A2 (steroid 5 alpha-reductase 2)
- GRP (gastrin releasing peptide)
- FADD (Fas associated via death domain)
- IL13 (interleukin 13)
- EEF1A1 (eukaryotic translation elongation factor 1 alpha 1)
- KLK3 (kallikrein related peptidase 3)
- PTK2B (protein tyrosine kinase 2 beta)
- FGF8 (fibroblast growth factor 8)
- CXCL8 (C-X-C motif chemokine ligand 8)
- CYTL1 (cytokine like 1)
- PRL (prolactin)
- HMGB1 (high mobility group box 1)
- MYC (MYC proto-oncogene, bHLH transcription factor)

Link: https://www.disgenet.org/browser/0/1/0/C1739363
